# ZNF217 (zinc finger protein 217)

Organism: Homo sapiens
Source: ChEA3, Enrichr query co-occurrence library
Content: the 300 genes that most often appear with the factor in gene lists submitted for enrichment analysis

Co-occurring genes (297):
NCOA3, BHLHE40, MYC, HOOK2, PXDN, DDIT4, KLF6, EGR1, SLC38A2, ZFP36L2, TXNIP, JUN, AURKB, CTDSP2, ZFP36L1, AHNAK, CCND1, DDR2, DUSP6, FOS, CDKN1A, ANXA2, NFKBIA, CEBPB, TRAF3,
VIM, DUSP12, KLF4, IER3, LRIG1, HIF1A, ID3, ID2, SOX4, MYH9, ARID5B, EFNA2, THBS1, BCL6, TRIB1, SGK1, CD44, DUSP5, S100A10, POLR1G, TP53INP1, CITED2, BTG1, NDRG1, IRS2,
CDK6, MCL1, AHR, ANXA1, ITM2C, KLF10, RND3, MAP3K1, ID1, TOB1, HSPB1, LGALS1, PRNP, MYOF, TGFBI, ACTB, PLK2, EPRS1, CYP1B1, GNPDA1, SLC38A1, STAT1, IQGAP1, TNFAIP3, CXCR4,
ETS1, B2M, S100A11, SLC7A5, BTG2, JUNB, TFRC, GATD3, SMAD3, FN1, CDKN1B, TGFBR2, XBP1P1, LDLR, TOP2A, ZFP36, ADM, INSIG1, PHLDA1, NRIP1, SLC22A5, FNDC3B, MT2A, LGALS3, NAMPT,
ABCA1, RUNX1, ITGB1, FTH1, DPYSL2, LONP1, IFITM3, RHOB, GADD45A, IRF2BP2, YWHAZ, PMAIP1, FOXO3, TNS3, RRM2, WEE1, LAMC1, HOOK1, DUSP4, NOTCH2, RAB31, TGIF1, FLNB, NFKBIZ, MARCKS,
ATP1B1, PALLD, KPNA2, PMEPA1, SDC4, CEMIP2, LITAF, FAT1, LMNB1, CHD6, HSPA8, CKS2, TAGLN2, JAG1, NR3C1, ZFHX3, PDPK1, GATA3, HSP90AA1, DDX21, ARRDC3, HMGB2, SERPINB8, SOX9, EZR,
JARID2, ATF3, CAV1, GDF15, PIK3R1, PABPC1, LCOR, RGS2, RTN4, STAT3, FOSL2, IRF1, ALCAM, ERRFI1, CCN1, CCN2, CD9, PTP4A1, PRDM1, SULF2, WSB1, CCNG2, IRF2BPL, S100A6, MARCKSL1,
VCAN, LRRFIP1, EZH2, TRPS1, VEGFA, IFI16, ENC1, SMAD7, EGFR, PRSS23, TIMP1, CSTB, IER5, PFKFB3, ITGAV, CEBPD, STOM, BAZ1A, ACTN1, LMNA, HNRNPA2B1, LIMA1, BASP1, IGF1R, LASP1,
BAG3, MKNK2, MTCH1, LDHA, BAMBI, SPTBN1, TMEM123, FLNA, CD55, PRKCSH, TPM1, IGF2R, MTHFD2, MRPS12, KLF9, CLIC4, MKI67, CELSR1, MSN, B3GNT2, PDLIM1, QKI, PRPF38B, NIBAN1, DHX15,
UBC, MYB, TSC22D1, EPAS1, LBR, SEMA3C, HSPH1, MLF2, PDCD4, EP300, LPP, TSC22D3, ACTG1, DHRS3, TUBA1C, ITGA6, NR2F2, CTSB, MRTFA, RAD21, HSPA5, UGCG, TENT5A, H1-2, TUBA1A,
HSP90AB1, IDH1, CHSY1, STC2, PNRC1, SORL1, CRIM1, TNFRSF1A, ZMYND8, NOTCH1, EMP1, IGFBP3, SLC2A1, CNTN1, JMJD1C, SERPINE1, SLC2A3, EPHA2, HNRNPU, TOP1, SDCBP, GAPDH, RXRA, SPARC, NEDD9,
ZMIZ1, TBL1XR1, TIPARP, RBM47, HHAT, CAPG, ARID1A, DLEC1, FOXO1, CHEK2, DDX5, MRPS7, CTSC, PKN1, DSP, CXCL8, SPRY2, TIMP2, FZR1, CAPN2, FHL2, NFIB
